Relations of Homo sapiens PCDHA6 in curated interaction databases, through Pathway Commons

PCDHA6 interacts with BRK1 (IntAct) [PMID 24439376]; CIT (BioGRID) [PMID 31586073]; CRK (IntAct) [PMID 17474147]; CUL3 (IntAct/BioGRID) [PMID 21145461]; ESR2 (BioGRID) [PMID 29509190]; PCDHA10 (IntAct/BioGRID) [PMID 28514442, 33961781]; PCDHA3 (IntAct/BioGRID) [PMID 28514442, 33961781]; PCDHA8 (BioGRID) [PMID 33961781]; RELN (HPRD) [PMID 10612399].